Organism: Drosophila melanogaster
Source: FlyBase phenotype annotations (phenotypic class, or the anatomical structure affected)

Genes whose perturbation gives this phenotype (1):
- SuUR (Suppressor of Under-Replication): SuUR<ES> PMID:9636184

Phenotype: beta-heterochromatin
